# negative regulation of cardioblast differentiation

Organism: Homo sapiens
Source: Harmonizome dataset GO Biological Process Annotations 2015
Set type: biological process

Any process that stops, prevents, or reduces the frequency, rate or extent of cardioblast differentiation, the process in which a relatively unspecialized mesodermal cell acquires the specialized structural and/or functional features of a cardioblast. A cardioblast is a cardiac precursor cell. It is a cell that has been committed to a cardiac fate, but will undergo more cell division rather than terminally differentiating. (Gene Ontology, GO_0051892)

Genes (2):
PRICKLE1 WNT3A

Link: http://amigo.geneontology.org/amigo/term/GO:0051892
